Transcription factor: Atf3 (activating transcription factor 3)
Organism: Mus musculus
Source: TFLink, small- and large-scale evidence (part 1 of 4)

Targets (12012):
1110004F10Rik, 1500011B03Rik, 1600014C23Rik, 1700003F12Rik, 1700003H04Rik, 1700008P02Rik, 1700010I14Rik, 1700025C18Rik, 1700056E22Rik, 1700064H15Rik, 1700109H08Rik, 1810010H24Rik, 1810024B03Rik, 1810049J17Rik, 1810062G17Rik, 2010109A12Rik, 2010315B03Rik, 2200002D01Rik, 2200002J24Rik, 2210016L21Rik, 2310002L09Rik, 2310022A10Rik, 2310033P09Rik, 2310034G01Rik, 2310057M21Rik,
2310061I04Rik, 2410002F23Rik, 2510039O18Rik, 2610008E11Rik, 2610021A01Rik, 2610318N02Rik, 2700049A03Rik, 2810021J22Rik, 2810408A11Rik, 3110001I22Rik, 3110070M22Rik, 3300002I08Rik, 4833439L19Rik, 4921504E06Rik, 4930407I10Rik, 4930408O17Rik, 4930438A08Rik, 4930442H23Rik, 4930447C04Rik, 4930503B20Rik, 4930503L19Rik, 4930507D05Rik, 4930519G04Rik, 4930519P11Rik, 4930522L14Rik,
4930523C07Rik, 4930524J08Rik, 4930535I16Rik, 4930544D05Rik, 4930550C14Rik, 4930553M12Rik, 4930558K02Rik, 4930564D02Rik, 4930583I09Rik, 4931422A03Rik, 4933402J07Rik, 4933406P04Rik, 4933408J17Rik, 4933415A04Rik, 4933424G06Rik, 4933427D14Rik, 4933430I17Rik, 5730522E02Rik, 6030452D12Rik, 6330409D20Rik, 6430548M08Rik, 6430550D23Rik, 6820408C15Rik, 9130008F23Rik, 9130213A22Rik,
9130230L23Rik, 9230109A22Rik, 9430015G10Rik, 9430069I07Rik, 9430097D07Rik, 9530068E07Rik, 9930022D16Rik, 9930111J21Rik1, 9930111J21Rik2, A2m, A330017A19Rik, A430033K04Rik, A4galt, A530064D06Rik, A530084C06Rik, A730061H03Rik, A830005F24Rik, A830082N09Rik, A930003A15Rik, A930033H14Rik, AA474408, Aaas, Aacs, Aagab, Aak1,
Aamdc, Aamp, Aanat, Aar2, Aars1, Aars2, Aarsd1, Aasdh, Aasdhppt, Aatf, Aatk, AB124611, Abca1, Abca12, Abca13, Abca17, Abca2, Abca3, Abca4, Abca5, Abca6, Abca7, Abca8a, Abca8b, Abcb10,
Abcb1a, Abcb1b, Abcb4, Abcb6, Abcb8, Abcb9, Abcc1, Abcc10, Abcc12, Abcc3, Abcc4, Abcc5, Abcd1, Abcd2, Abcd3, Abcd4, Abce1, Abcf1, Abcf2, Abcf3, Abcg1, Abcg2, Abcg3, Abcg4, Abhd10,
Abhd11, Abhd12, Abhd13, Abhd14a, Abhd14b, Abhd15, Abhd16a, Abhd16b, Abhd17a, Abhd17b, Abhd17c, Abhd18, Abhd2, Abhd4, Abhd5, Abhd8, Abi1, Abi2, Abi3, Abitram, Abl1, Abl2, Ablim1, Ablim2, Abr,
Abracl, Abraxas1, Abraxas2, Abt1, Abtb1, Abtb2, Acaa1a, Acaa2, Acaca, Acacb, Acad10, Acad11, Acad12, Acad9, Acadl, Acadm, Acads, Acadsb, Acadvl, Acap2, Acap3, Acat1, Acat2, Acat3, Acbd3,
Acbd4, Acbd5, Acbd6, Accs, Acd, Acer2, Acer3, Ache, Acin1, Acly, Aco1, Aco2, Acod1, Acot1, Acot11, Acot13, Acot2, Acot4, Acot5, Acot6, Acot7, Acot8, Acot9, Acox1, Acox3,
Acp1, Acp2, Acp3, Acp5, Acp6, Acr, Acsbg1, Acsf2, Acsf3, Acsl1, Acsl3, Acsl4, Acsl5, Acss2, Actb, Actg1, Actg2, Actl10, Actl6a, Actn1, Actn3, Actn4, Actr10, Actr1a, Actr1b,
Actr2, Actr3, Actr3b, Actr5, Actr6, Actr8, Acvr1, Acvr1b, Acvr2a, Acvr2b, Acvrl1, Acy1, Acyp1, Ada, Adam10, Adam15, Adam17, Adam23, Adam3, Adam34, Adam5, Adam7, Adam8, Adam9, Adamts1,
Adamts10, Adamts13, Adamts2, Adamts3, Adamts4, Adamts6, Adamts7, Adamts8, Adamtsl4, Adamtsl5, Adap1, Adap2, Adar, Adarb1, Adat1, Adat3, Adck1, Adck2, Adck5, Adcy10, Adcy3, Adcy5, Adcy7, Adcy8, Adcy9,
Add1, Add2, Add3, Adgb, Adgre1, Adgre4, Adgre5, Adgrf1, Adgrg1, Adgrg2, Adgrg5, Adgrg6, Adgrl1, Adgrv1, Adh1, Adh5, Adhfe1, Adi1, Adipor1, Adipor2, Adk, Adnp, Adnp2, Ado, Adora2b,
Adora3, Adpgk, Adprh, Adprm, Adprs, Adra1a, Adra1b, Adra2b, Adrb1, Adrb2, Adrb3, Adrm1, Adsl, Adss1, Adss2, Adtrp, Aebp1, Aebp2, Aen, AF366264, Afap1, Afdn, Aff1, Aff4, Afg1l,
Afg2a, Afg3l1, Afg3l2, Afmid, Aftph, Aga, Agap1, Agap3, Agbl2, Agbl3, Agbl5, Agfg1, Agfg2, Aggf1, Agk, Agl, Agmo, Ago1, Ago2, Ago3, Ago4, Agpat1, Agpat2, Agpat3, Agpat4,
Agpat5, Agps, Agrn, Agrp, Agtpbp1, Agtrap, Agxt, Ahctf1, Ahcy, Ahcyl1, Ahcyl2, Ahi1, Ahnak, Ahnak2, Ahrr, Ahsa1, Ahsa2, AI987944, Aicda, Aida, Aif1, Aifm1, Aifm2, Aig1, Aim2,
Aimp1, Aimp2, Aip, Aipl1, Aire, Airim, Ajuba, Ak1, Ak2, Ak4, Ak5, Ak6, Ak8, Ak9, Akap1, Akap10, Akap11, Akap13, Akap3, Akap7, Akap8, Akap8l, Akap9, Akip1, Akirin1,
Akirin2, Akna, Aknad1, Akr1a1, Akr1b1, Akr1b10, Akr1b8, Akr1c18, Akr1c20, Akr7a5, Akt1, Akt1s1, Akt2, Akt3, Aktip, Alad, Alas1, Alcam, Aldh16a1, Aldh18a1, Aldh1a2, Aldh1b1, Aldh1l1, Aldh1l2, Aldh2,
Aldh3a2, Aldh3b1, Aldh4a1, Aldh5a1, Aldh6a1, Aldh7a1, Aldh8a1, Aldh9a1, Aldoa, Aldoc, Alg1, Alg10, Alg11, Alg12, Alg13, Alg14, Alg2, Alg3, Alg5, Alg6, Alg8, Alg9, Alkbh1, Alkbh2, Alkbh3,
Alkbh4, Alkbh5, Alkbh6, Alkbh7, Alkbh8, Alms1, Alox12b, Alox5ap, Aloxe3, Alpk1, Alpk2, Als2, Als2cl, Alyref, Amacr, Ambn, Ambp, Ambra1, Amd1, Amdhd1, Amdhd2, Amer1, Amfr, Amigo1, Amigo3,
Ammecr1l, Amn1, Amot, Amotl2, Ampd2, Ampd3, Amz1, Amz2, Anapc1, Anapc10, Anapc11, Anapc13, Anapc15, Anapc15-ps, Anapc16, Anapc2, Anapc4, Anapc5, Anapc7, Ang, Angel1, Angel2, Angpt1, Angpt2, Angptl2,
Angptl3, Angptl4, Angptl8, Ank, Ank1, Ank2, Ank3, Ankdd1a, Ankdd1b, Ankef1, Ankfy1, Ankhd1, Ankib1, Ankle1, Ankle2, Ankmy1, Ankra2, Ankrd10, Ankrd11, Ankrd12, Ankrd13a, Ankrd13b, Ankrd13c, Ankrd16, Ankrd17,
Ankrd22, Ankrd24, Ankrd26, Ankrd27, Ankrd33, Ankrd34a, Ankrd35, Ankrd37, Ankrd39, Ankrd40, Ankrd42, Ankrd44, Ankrd46, Ankrd50, Ankrd52, Ankrd54, Ankrd6, Ankrd9, Anks1, Anks1b, Anks3, Anks6, Ankzf1, Anln, Ano1,
Ano10, Ano6, Ano7, Anp32a, Anp32b, Anp32e, Anpep, Antkmt, Antxr2, Anxa1, Anxa11, Anxa2, Anxa3, Anxa4, Anxa5, Anxa6, Anxa9, Aoah, Aox1, Aox3, Aox4, Ap1ar, Ap1b1, Ap1g1, Ap1g2,
Ap1m1, Ap1s1, Ap1s2, Ap1s3, Ap2a1, Ap2a2, Ap2b1, Ap2m1, Ap2s1, Ap3b1, Ap3b2, Ap3d1, Ap3m1, Ap3m2, Ap3s1, Ap3s2, Ap4b1, Ap4e1, Ap4m1, Ap5b1, Ap5m1, Ap5s1, Ap5z1, Apaf1, Apba1,
Apba2, Apba3, Apbb1, Apbb1ip, Apbb2, Apbb3, Apc, Apc2, Apcdd1, Apeh, Apex1, Apex2, Aph1a, Aph1b, Api5, Apip, Aplf, Aplnr, Aplp2, Apmap, Apobec1, Apobec3, Apobr, Apoc1, Apoc2,
Apoe, Apold1, Apom, Apoo, Apool, App, Appbp2, Appl1, Appl2, Aprt, Aptx, Aqp11, Aqp12, Aqp3, Aqp7, Aqp9, Aqr, Arap1, Arap2, Arap3, Arb2a, Arc, Arcn1, Areg, Arel1,
Arf1, Arf2, Arf3, Arf4, Arf5, Arf6, Arfgap1, Arfgap2, Arfgap3, Arfgef1, Arfgef2, Arfgef3, Arfip1, Arfip2, Arfrp1, Arg1, Arg2, Arglu1, Arhgap1, Arhgap10, Arhgap11a, Arhgap12, Arhgap15, Arhgap17, Arhgap18,
Arhgap21, Arhgap22, Arhgap23, Arhgap24, Arhgap25, Arhgap26, Arhgap27, Arhgap28, Arhgap29, Arhgap30, Arhgap31, Arhgap32, Arhgap33, Arhgap35, Arhgap39, Arhgap4, Arhgap40, Arhgap45, Arhgap6, Arhgap8, Arhgap9, Arhgdia, Arhgdib, Arhgdig, Arhgef1,
Arhgef10, Arhgef10l, Arhgef12, Arhgef15, Arhgef17, Arhgef19, Arhgef2, Arhgef28, Arhgef3, Arhgef37, Arhgef38, Arhgef39, Arhgef4, Arhgef40, Arhgef6, Arhgef7, Arhgef9, Arid1a, Arid1b, Arid2, Arid3a, Arid3b, Arid4a, Arid4b, Arid5a,
Arid5b, Arih1, Arih2, Ark2n, Arl1, Arl10, Arl11, Arl13b, Arl14ep, Arl15, Arl16, Arl2, Arl2bp, Arl3, Arl4a, Arl4c, Arl4d, Arl5a, Arl5b, Arl5c, Arl6, Arl6ip4, Arl6ip5, Arl6ip6, Arl8a,
Arl8b, Armc1, Armc10, Armc2, Armc6, Armc7, Armc8, Armc9, Armcx1, Armcx3, Armcx4, Armcx5, Armcx6, Armh1, Armh3, Arnt, Arpc1a, Arpc1b, Arpc2, Arpc3, Arpc4, Arpc5, Arpc5l, Arpin, Arpp19,
Arrb1, Arrb2, Arrdc1, Arrdc2, Arrdc3, Arrdc4, Arsa, Arsb, Arsg, Art3, Arv1, Arvcf, Asah1, Asap1, Asap2, Asap3, Asb1, Asb11, Asb13, Asb15, Asb3, Asb4, Asb6, Asb7, Asb8,
Ascc1, Ascc2, Ascc3, Asf1a, Asf1b, Asgr2, Ash1l, Ash2l, Asic3, Asic5, Asl, Asns, Asnsd1, Aspa, Asph, Asphd1, Asphd2, Aspm, Aspscr1, Asrgl1, Ass1, Aste1, Astl, Asxl1, Asxl2,
Asz1, Atad1, Atad2, Atad2b, Atad3a, Atad5, Atat1, Ate1, Atf1, Atf2, Atf3, Atf4, Atf5, Atf6, Atf6b, Atf7, Atf7ip, Atg10, Atg101, Atg12, Atg13, Atg14, Atg16l1, Atg16l2, Atg2a,
Atg2b, Atg3, Atg4b, Atg4c, Atg4d, Atg5, Atg7, Atg9a, Atic, Atl1, Atl2, Atm, Atn1, Atoh8, Atosa, Atosb, Atox1, Atp10a, Atp10d, Atp11a, Atp11b, Atp12a, Atp13a1, Atp13a2, Atp13a3,
Atp13a4, Atp1a1, Atp1a2, Atp1a3, Atp1b2, Atp1b3, Atp2a1, Atp2a2, Atp2a3, Atp2b1, Atp2b2, Atp2b4, Atp2c1, Atp4a, Atp5f1a, Atp5f1c, Atp5f1d, Atp5f1e, Atp5if1, Atp5mc1, Atp5mc2, Atp5mc3, Atp5me, Atp5mf, Atp5mg,
Atp5mj, Atp5mk, Atp5pb, Atp5pd, Atp5pf, Atp5po, Atp6ap1, Atp6ap2, Atp6v0a1, Atp6v0a2, Atp6v0b, Atp6v0c, Atp6v0d1, Atp6v0d2, Atp6v0e, Atp6v1a, Atp6v1b2, Atp6v1c1, Atp6v1c2, Atp6v1d, Atp6v1e1, Atp6v1f, Atp6v1g1, Atp6v1g2, Atp6v1h,
Atp7a, Atp7b, Atp8a1, Atp8b2, Atp8b3, Atp8b4, Atp9a, Atp9b, Atpaf1, Atpaf2, Atpsckmt, Atr, Atraid, Atrip, Atrn, Atrnl1, Atrx, Atxn1, Atxn10, Atxn1l, Atxn2, Atxn2l, Atxn3, Atxn7, Atxn7l1,
Atxn7l2, Atxn7l3, Atxn7l3b, AU040320, AU041133, Auh, Aunip, Aup1, Aurka, Aurkaip1, Auts2, Aven, Avil, Avl9, Avpi1, Avpr1a, AW554918, Axdnd1, Axin1, Axin2, Axl, AY074887, Azi2, Azin1, Azin2,
B230217C12Rik, B230307C23Rik, B2m, B3galnt1, B3galnt2, B3galt1, B3galt2, B3galt4, B3galt5, B3galt6, B3gat3, B3glct, B3gnt2, B3gnt5, B3gnt6, B4galnt1, B4galnt4, B4galt1, B4galt3, B4galt4, B4galt5, B4galt6, B4galt7, B930094E09Rik, B9d1,
B9d2, Babam1, Babam2, Bacc1, Bace1, Bach1, Bach2, Bad, Bag1, Bag2, Bag3, Bag4, Bag5, Bag6, Bahcc1, Bahd1, Baiap2, Bak1, Bambi, Banf1, Bank1, Banp, Bap1, Bard1, Barhl1,
Barx1, Basp1, Batf, Batf2, Batf3, Bax, Baz1a, Baz1b, Baz2a, Baz2b, BB014433, Bbc3, Bbip1, Bbof1, Bbs1, Bbs10, Bbs12, Bbs4, Bbs5, Bbs7, Bbs9, Bbx, BC024978, BC025920, BC029722,
BC035044, BC049762, BC051142, Bcam, Bcan, Bcap29, Bcap31, Bcar3, Bcas2, Bcas3, Bcat1, Bcat2, Bccip, Bcdin3d, Bckdha, Bckdhb, Bckdk, Bcl10, Bcl11a, Bcl2, Bcl2a1a, Bcl2a1b, Bcl2a1c, Bcl2a1d, Bcl2l1,
Bcl2l11, Bcl2l12, Bcl2l13, Bcl2l14, Bcl2l15, Bcl2l2, Bcl3, Bcl6, Bcl6b, Bcl7a, Bcl7b, Bcl7c, Bcl9, Bcl9l, Bclaf1, Bclaf3, Bco2, Bcor, Bcr, Bcs1l, Bdh2, Bdkrb1, Bdkrb2, Bdp1, Becn1,
Begain, Bend4, Bend6, Bend7, Best1, Bet1, Bet1l, Bfar, Bhlhe40, Bhlhe41, Bicd1, Bicd2, Bicdl1, Bid, Bin1, Bin2, Bin3, Birc2, Birc3, Birc5, Birc6, Bivm, Blcap, Blm, Blmh,
Blnk, Bloc1s1, Bloc1s2, Bloc1s4, Bloc1s5, Bloc1s6, Bltp1, Bltp3a, Bltp3b, Blvra, Blvrb, Blzf1, Bmal1, Bmal2, Bmf, Bmi1, Bmp2, Bmp2k, Bmp8a, Bmpr1a, Bmpr2, Bms1, Bmx, Bmyc, Bnc2,
Bnip1, Bnip2, Bnip3, Bnip3l, Bnipl, Bod1, Bod1l, Bok, Bola1, Bola2, Bola3, Boll, Bop1, Bora, Borcs5, Borcs6, Borcs7, Borcs8, Bpgm, Bphl, Bpi, Bpifa2, Bpifb4, Bpifc, Bpnt1,
Bpnt2, Bptf, Braf, Brap, Brat1, Brca1, Brca2, Brcc3, Brd1, Brd10, Brd2, Brd3, Brd4, Brd7, Brd8, Brd9, Brdt, Brf1, Brf2, Bri3, Bri3bp, Brip1, Brix1, Brk1, Brme1,
Brms1, Brms1l, Brox, Brpf1, Brpf3, Brwd1, Brwd3, Bscl2, Bsdc1, Bsg, Bsn, Bst1, Bst2, Btaf1, Btbd1, Btbd10, Btbd19, Btbd2, Btbd3, Btbd6, Btbd7, Btbd8, Btbd9, Btc, Btd,
Btf3l4, Btg1, Btg2, Btg3, Btk, Btla, Btn1a1, Btn2a2, Btnl10, Btnl9, Btrc, Bub1, Bub1b, Bub3, Bud13, Bud23, Bud31, Bysl, Bzw1, Bzw2, C130050O18Rik, C1d, C1galt1, C1galt1c1, C1qa,
C1qb, C1qbp, C1qc, C1qtnf1, C1ra, C1rl, C1s1, C2, C2cd2, C2cd2l, C2cd3, C2cd5, C3, C3ar1, C5ar1, C5ar2, C730034F03Rik, C8g, Ca1, Ca11, Ca12, Ca13, Ca4, Ca5a, Ca7,
Ca9, Caap1, Cab39, Cab39l, Cabin1, Cables1, Cables2, Cabyr, Cacfd1, Cacna1a, Cacna1c, Cacna1d, Cacna2d1, Cacna2d2, Cacnb1, Cacnb2, Cacnb4, Cactin, Cacul1, Cacybp, Cad, Cadm1, Cadm4, Cadps2, Cage1,
Calca, Calcoco1, Calcrl, Cald1, Calhm5, Calhm6, Calm1, Calm2, Calm3, Calml3, Calml4, Calr, Calr3, Calu, Camk1, Camk1d, Camk2a, Camk2b, Camk2d, Camk2g, Camk2n2, Camkk2, Camkmt, Caml, Camp,
Camsap1, Camsap2, Camta1, Camta2, Cand1, Cant1, Canx, Cap1, Capn1, Capn10, Capn2, Capn5, Capn7, Capn8, Capn9, Capns1, Caprin1, Caprin2, Capstert, Capza1, Capza2, Capzb, Card11, Card14, Card19,
Card9, Carf, Carhsp1, Carinh, Carm1, Carmil1, Carnmt1, Carns1, Cars1, Cars2, Casc3, Casd1, Cask, Caskin1, Caskin2, Casp1, Casp16, Casp2, Casp3, Casp4, Casp6, Casp7, Casp8, Casp8ap2, Casp9,
Casq2, Cass4, Cast, Castor1, Castor2, Casz1, Cat, Catip, Catsper2, Catsperd, Catspere2, Catsperg1, Cav1, Cav2, Cavin1, Cbarp, Cbfa2t2, Cbfa2t3, Cbfb, Cbl, Cblb, Cbll1, Cbln3, Cbr1, Cbr3,
Cbr4, Cbs, Cbx1, Cbx4, Cbx5, Cbx6, Cbx7, Cbx8, Cby1, Cc2d1a, Cc2d1b, Ccar1, Ccar2, Ccbe1, Ccdc102a, Ccdc107, Ccdc110, Ccdc112, Ccdc116, Ccdc117, Ccdc12, Ccdc122, Ccdc124, Ccdc126, Ccdc127,
Ccdc13, Ccdc134, Ccdc137, Ccdc138, Ccdc14, Ccdc146, Ccdc148, Ccdc15, Ccdc150, Ccdc157, Ccdc159, Ccdc162, Ccdc163, Ccdc167, Ccdc17, Ccdc174, Ccdc18, Ccdc180, Ccdc181, Ccdc182, Ccdc186, Ccdc191, Ccdc192, Ccdc22, Ccdc25,
Ccdc28a, Ccdc28b, Ccdc32, Ccdc34, Ccdc38, Ccdc40, Ccdc42, Ccdc43, Ccdc47, Ccdc50, Ccdc51, Ccdc57, Ccdc59, Ccdc6, Ccdc61, Ccdc62, Ccdc63, Ccdc66, Ccdc71, Ccdc71l, Ccdc73, Ccdc77, Ccdc78, Ccdc80, Ccdc85b,
Ccdc86, Ccdc87, Ccdc88a, Ccdc88b, Ccdc88c, Ccdc89, Ccdc9, Ccdc90b, Ccdc91, Ccdc92, Ccdc93, Ccdc97, Ccdc9b, Ccer2, Cchcr1, Ccin, Cck, Ccl12, Ccl2, Ccl22, Ccl24, Ccl25, Ccl27a, Ccl3, Ccl4,
Ccl5, Ccl6, Ccl7, Ccl8, Ccl9, Ccm2, Ccn4, Ccna2, Ccnb1, Ccnb2, Ccnc, Ccnd1, Ccnd2, Ccnd3, Ccndbp1, Ccne1, Ccne2, Ccnf, Ccng1, Ccng2, Ccnh, Ccni, Ccnj, Ccnk, Ccnl1,
Ccnl2, Ccno, Ccnq, Ccnt1, Ccnt2, Ccny, Ccnyl1, Ccp110, Ccpg1, Ccr1, Ccr10, Ccr2, Ccr3, Ccr5, Ccr9, Ccrl2, Ccs, Ccser1, Ccser2, Cct2, Cct3, Cct4, Cct5, Cct6b, Cct7,
Cct8, Ccz1, Cd101, Cd109, Cd14, Cd151, Cd164, Cd180, Cd1d1, Cd200l1, Cd200r1, Cd200r4, Cd207, Cd22, Cd244a, Cd24a, Cd274, Cd276, Cd28, Cd2ap, Cd2bp2, Cd300a, Cd300c, Cd300e, Cd300lb,
Cd300ld, Cd300ld3, Cd300lf, Cd302, Cd320, Cd33, Cd34, Cd36, Cd37, Cd4, Cd40, Cd44, Cd46, Cd47, Cd5, Cd52, Cd53, Cd55, Cd59a, Cd59b, Cd63, Cd68, Cd69, Cd7, Cd72,
Cd74, Cd80, Cd81, Cd82, Cd83, Cd84, Cd86, Cd93, Cd99l2, Cda, Cdadc1, Cdan1, Cdc123, Cdc14a, Cdc14b, Cdc16, Cdc20, Cdc20b, Cdc23, Cdc25a, Cdc25b, Cdc25c, Cdc26, Cdc27, Cdc34,
Cdc37, Cdc37l1, Cdc40, Cdc42, Cdc42bpa, Cdc42bpb, Cdc42bpg, Cdc42ep2, Cdc42ep3, Cdc42ep4, Cdc42se1, Cdc45, Cdc50a, Cdc5l, Cdc6, Cdc7, Cdc73, Cdca2, Cdca3, Cdca4, Cdca5, Cdca7, Cdca7l, Cdca8, Cdh17,
Cdh22, Cdh23, Cdh3, Cdhr4, Cdin1, Cdip1, Cdipt, Cdiptos, Cdk1, Cdk10, Cdk11b, Cdk12, Cdk13, Cdk14, Cdk15, Cdk16, Cdk17, Cdk18, Cdk19, Cdk2, Cdk20, Cdk2ap1, Cdk2ap2, Cdk4, Cdk5,
Cdk5rap1, Cdk5rap2, Cdk5rap3, Cdk6, Cdk7, Cdk8, Cdk9, Cdkal1, Cdkl2, Cdkl3, Cdkl4, Cdkl5, Cdkn1a, Cdkn1b, Cdkn2a, Cdkn2aip, Cdkn2b, Cdkn2c, Cdkn2d, Cdkn3, Cdnf, Cdon, Cdpf1, Cdr2, Cdrt4,
Cds1, Cds2, Cdsn, Cdt1, Cdv3, Cdyl, Cdyl2, Ceacam1, Ceacam13, Ceacam3, Ceacam5, Cebpa, Cebpb, Cebpd, Cebpe, Cebpg, Cebpz, Cebpzos, Cecr2, Celf1, Celf2, Celf3, Celf6, Celsr1, Celsr3,
Cemip2, Cenatac, Cenpa, Cenpb, Cenpc1, Cenpe, Cenpf, Cenph, Cenpi, Cenpl, Cenpn, Cenpo, Cenpp, Cenpq, Cenps, Cenpt, Cenpu, Cenpv, Cenpw, Cenpx, Cep104, Cep112, Cep120, Cep128, Cep131,
Cep135, Cep152, Cep162, Cep164, Cep170, Cep19, Cep20, Cep250, Cep290, Cep295, Cep295nl, Cep350, Cep43, Cep44, Cep55, Cep57, Cep57l1, Cep63, Cep68, Cep70, Cep72, Cep76, Cep78, Cep83, Cep85,
Cep85l, Cep89, Cep95, Cep97, Cept1, Cercam, Cerk, Cerkl, Cers2, Cers5, Cers6, Cert1, Ces1d, Ces1e, Ces1h, Cetn2, Cetn3, Cetn4, Cfap119, Cfap184, Cfap20, Cfap210, Cfap251, Cfap298, Cfap299,
Cfap36, Cfap410, Cfap45, Cfap46, Cfap52, Cfap53, Cfap54, Cfap57, Cfap58, Cfap61, Cfap77, Cfap97, Cfap97d1, Cfb, Cfdp1, Cfh, Cfl1, Cfl2, Cflar, Cfp, Cgas, Cggbp1, Cgn, Cgnl1, Cgref1,
Cgrrf1, Ch25h, Chac1, Chac2, Chadl, Chaf1a, Chaf1b, Champ1, Chchd1, Chchd10, Chchd2, Chchd2l2, Chchd3, Chchd4, Chchd5, Chchd6, Chchd7, Chd1, Chd1l, Chd2, Chd4, Chd6, Chd7, Chd8, Chd9,
Chdh, Chek1, Chek2, Cherp, Chfr, Chi3l1, Chic2, Chid1, Chit1, Chka, Chkb, Chm, Chmp1a, Chmp1b2, Chmp2a, Chmp2b, Chmp3, Chmp4b, Chmp5, Chmp6, Chmp7, Chn2, Chordc1, Chp1, Chpf,
Chpf2, Chpt1, Chrac1, Chrna5, Chrnb1, Chrnb2, Chrne, Chst11, Chst12, Chst14, Chst15, Chst3, Chsy1, Chsy3, Chtf18, Chtf8, Chtop, Chuk, Churc1, Ciao1, Ciao2a, Ciao2b, Ciao3, Ciapin1, Ciart,
Cib1, Cib2, Cibar2, Cic, Cidea, Cideb, Cidec, Ciita, Cilk1, Cimap1c, Cimip2c, Cimip3, Cimip5, Cinp, Cip2a, Cipc, Cirbp, Cirsr, Cisd1, Cisd2, Cisd3, Cish, Cit, Cited2, Cited4,
Ciz1, Ckap2, Ckap2l, Ckap4, Cks1b, Cks2, Clasp1, Clasp2, Clasrp, Clba1, Clca4b, Clcc1, Clcf1, Clcn1, Clcn2, Clcn3, Clcn4, Clcn5, Clcn6, Clcn7, Cldn10, Cldn12, Cldn15, Cldn3, Cldn4,
Cldnd1, Clec10a, Clec12a, Clec16a, Clec1b, Clec2d, Clec2i, Clec2l, Clec4a1, Clec4a2, Clec4a3, Clec4a4, Clec4b1, Clec4d, Clec4e, Clec4g, Clec4n, Clec5a, Clec7a, Clhc1, Clic1, Clic4, Clic5, Clic6, Clint1,
Clip1, Clip2, Clk1, Clk2, Clk3, Clk4, Clmn, Cln3, Cln5, Cln6, Cln8, Clns1a, Clock, Clp1, Clpb, Clpp, Clps, Clptm1, Clptm1l, Clpx, Clrn1, Clstn3, Clta, Cltb, Cltc,
Clu, Cluh, Clybl, Cmah, Cmas, Cmbl, Cmc1, Cmc2, Cmip, Cmklr1, Cmpk1, Cmpk2, Cmss1, Cmtm2a, Cmtm3, Cmtm6, Cmtm7, Cmtr1, Cmtr2, Cnbd2, Cnbp, Cndp2, Cnep1r1, Cnga4, Cnih1,
Cnih4, Cnksr1, Cnksr3, Cnn3, Cnnm2, Cnnm3, Cnnm4, Cnot1, Cnot10, Cnot11, Cnot12, Cnot2, Cnot3, Cnot4, Cnot6, Cnot6l, Cnot7, Cnot8, Cnot9, Cnp, Cnppd1, Cnpy1, Cnpy2, Cnpy3, Cnpy4,
Cnrip1, Cnst, Cntd1, Cntln, Cntn4, Cntnap1, Cntrl, Cntrob, Coa3, Coa4, Coa5, Coa6, Coa7, Coa8, Coasy, Cobl, Cobll1, Cog1, Cog2, Cog3, Cog4, Cog5, Cog6, Cog7, Cog8,
Coil, Col11a2, Col15a1, Col1a1, Col27a1, Col3a1, Col4a2, Col4a6, Col5a1, Col6a1, Col6a3, Col7a1, Col9a1, Colgalt1, Colq, Commd1, Commd10, Commd2, Commd3, Commd4, Commd5, Commd6, Commd7, Commd8, Commd9,
Comt, Comtd1, Cop1, Copa, Copb1, Copb2, Cope, Copg1, Copg2, Coprs, Cops2, Cops3, Cops4, Cops6, Cops7a, Cops7b, Cops8, Cops9, Copz1, Copz2, Coq10a, Coq10b, Coq2, Coq3, Coq4,
Coq5, Coq6, Coq7, Coq8a, Coq8b, Coq9, Corin, Coro1a, Coro1b, Coro1c, Coro2a, Coro6, Coro7, Cotl1, Cox10, Cox11, Cox14, Cox15, Cox16, Cox17, Cox18, Cox19, Cox20, Cox4i1, Cox5a,
Cox5b, Cox5b-ps, Cox6a1, Cox6b1, Cox6c, Cox7a1, Cox7a2, Cox7a2l, Cox7b, Cox7c, Cox8a, Coxfa4, Coxfa4l2, Coxfa4l3, Cp, Cpa2, Cpap, Cpd, Cpeb1, Cpeb2, Cpeb3, Cpeb4, Cped1, Cplane1, Cplane2,
Cplx3, Cpm, Cpne1, Cpne2, Cpne3, Cpne7, Cpne8, Cpped1, Cpq, Cpsf1, Cpsf2, Cpsf3, Cpsf4, Cpsf6, Cpsf7, Cpt1a, Cpt2, Cptp, Cr1l, Cr2, Cracdl, Cracr2a, Cracr2b, Cradd, Cramp1,
Crat, Crb2, Crb3, Crbn, Crcp, Creb1, Creb3, Creb3l2, Creb3l3, Creb5, Crebl2, Crebrf, Crebzf, Creg1, Creg2, Creld1, Creld2, Crem, Crim1, Crip1, Crip2, Crip3, Cript, Crisp2, Crispld2,
Crk, Crkl, Crlf1, Crlf2, Crlf3, Crls1, Crnkl1, Crocc, Crot, Crppa, Crtam, Crtc1, Crtc2, Cry1, Cry2, Crybg2, Crybg3, Crygd, Crygn, Cryl1, Cryz, Cryzl1, Cryzl2, Cs, Csde1,
Cse1l, Csf1, Csf1r, Csf2, Csf2ra, Csf2rb, Csf2rb2, Csf3, Csf3r, Csgalnact2, Csk, Csn1s1, Csn1s2a, Csn2, Csnk1a1, Csnk1d, Csnk1e, Csnk1g1, Csnk1g2, Csnk1g3, Csnk2a1, Csnk2a2, Csnk2b, Cspg5, Cspp1,
Csrnp1, Csrnp2, Csrp1, Csrp2, Cst3, Cst7, Csta2, Cstad, Cstb, Cstf1, Cstf2, Cstf2t, Cstf3, Ctbp1, Ctbp2, Ctbs, Ctc1, Ctcf, Ctdnep1, Ctdp1, Ctdsp1, Ctdsp2, Ctdspl, Ctdspl2, Cth,
Ctif, Ctla2a, Ctla2b, Ctnna1, Ctnna2, Ctnna3, Ctnnb1, Ctnnbip1, Ctnnbl1, Ctnnd1, Ctns, Ctps2, Ctr9, Ctrc, Ctsa, Ctsb, Ctsc, Ctsd, Ctse, Ctsg, Ctsh, Ctsk, Ctsl, Ctss, Ctsz,
Cttnbp2nl, Ctu1, Ctu2, Cuedc1, Cuedc2, Cul1, Cul2, Cul3, Cul4a, Cul4b, Cul5, Cul7, Cul9, Cuta, Cutc, Cux1, Cux2, Cuzd1, Cwc15, Cwc22, Cwc25, Cwf19l1, Cwf19l2, Cx3cl1, Cx3cr1,
Cxcl1, Cxcl10, Cxcl11, Cxcl14, Cxcl15, Cxcl16, Cxcl2, Cxcl3, Cxcl5, Cxcl9, Cxcr4, Cxxc1, Cxxc4, Cyb561, Cyb561a3, Cyb561d1, Cyb561d2, Cyb5a, Cyb5b, Cyb5d1, Cyb5d2, Cyb5r1, Cyb5r3, Cyb5r4, Cyb5rl,
Cyba, Cybb, Cybc1, Cyc1, Cycs, Cyfip1, Cyfip2, Cyhr1, Cyld, Cyp17a1, Cyp20a1, Cyp27a1, Cyp2ab1, Cyp2d10, Cyp2d12, Cyp2j11, Cyp2u1, Cyp39a1, Cyp4b1, Cyp4f13, Cyp4f16, Cyp4f18, Cyp4v3, Cyp51, Cyp7b1,
Cyren, Cyrib, Cysltr1, Cysltr2, Cystm1, Cyth1, Cyth2, Cyth3, Cyth4, Cytip, Czib, D130043K22Rik, D16Ertd472e, D17H6S53E, D2hgdh, D3Ertd751e, D430041D05Rik, D5Ertd579e, D630036H23Rik, D6Ertd527e, D830039M14Rik, D8Ertd738e, D930020B18Rik, D930048N14Rik, Daam1,
Dab1, Dab2, Dab2ip, Dact1, Dact2, Dact3, Dad1, Dag1, Dagla, Daglb, Dap, Dap3, Dapk1, Dapk2, Dapk3, Dapp1, Dars1, Dars2, Daxx, Dazap1, Dazap2, Dbf4, Dbi, Dbil5, Dbndd2,
Dbnl, Dbp, Dbr1, Dbt, Dcaf1, Dcaf10, Dcaf11, Dcaf12, Dcaf12l2, Dcaf13, Dcaf15, Dcaf17, Dcaf4, Dcaf6, Dcaf8, Dcakd, Dcbld1, Dck, Dclk1, Dclk2, Dclre1a, Dclre1b, Dclre1c, Dcn, Dcp1a,
Dcp1b, Dcp2, Dcph1, Dcps, Dcst1, Dcstamp, Dctn1, Dctn2, Dctn3, Dctn4, Dctn5, Dctn6, Dctpp1, Dcun1d1, Dcun1d2, Dcun1d3, Dcun1d4, Dcun1d5, Dcxr, Dda1, Ddah2, Ddb1, Ddb2, Ddc, Ddhd1,
Ddhd2, Ddi2, Ddias, Ddit3, Ddit4, Ddost, Ddr1, Ddrgk1, Ddx1, Ddx10, Ddx11, Ddx17, Ddx18, Ddx19a, Ddx19b, Ddx20, Ddx21, Ddx23, Ddx24, Ddx25, Ddx27, Ddx28, Ddx31, Ddx39a, Ddx39b,
Ddx3x, Ddx3y, Ddx41, Ddx42, Ddx46, Ddx47, Ddx49, Ddx50, Ddx51, Ddx52, Ddx54, Ddx55, Ddx56, Ddx59, Ddx6, Ddx60, Deaf1, Decr1, Dedd, Dedd2, Def6, Def8, Defb26, Defb42, Defb46,
Defb52, Degs1, Dek, Dele1, Dennd10, Dennd11, Dennd1a, Dennd1b, Dennd1c, Dennd2a, Dennd2b, Dennd2c, Dennd2d, Dennd3, Dennd4a, Dennd4b, Dennd4c, Dennd5a, Dennd5b, Dennd6a, Dennd6b, Denr, Depdc1a, Depdc1b, Depdc5,
Depp1, Deptor, Dera, Derl1, Derl2, Derl3, Derpc, Desi1, Desi2, Det1, Dexi, Dffa, Dffb, Dgat1, Dgat2, Dgcr6, Dgcr8, Dgkd, Dgke, Dgkg, Dgkq, Dgkz, Dglucy, Dguok, Dhcr24,
Dhcr7, Dhdds, Dhdh, Dhfr, Dhodh, Dhps, Dhrs1, Dhrs11, Dhrs13, Dhrs3, Dhrs4, Dhrs7, Dhrs7b, Dhrs9, Dhx15, Dhx16, Dhx29, Dhx30, Dhx32, Dhx33, Dhx34, Dhx35, Dhx36, Dhx37, Dhx38,
Dhx40, Dhx58, Dhx8, Dhx9, Diablo, Diaph1, Diaph2, Diaph3, Dicer1, Dido1, Dimt1, Dio2, Dip2b, Dip2c, Dipk1a, Dipk1b, Dipk2a, Diras2, Dis3, Dis3l, Dis3l2, Disc1, Disp1, Disp2, Disp3,
Dixdc1, Dkkl1, Dlat, Dlc1, Dld, Dlec1, Dlg1, Dlg3, Dlg4, Dlgap1, Dlgap2, Dlgap4, Dlgap5, Dlk2, Dlst, Dlx1, Dlx4, Dmac1, Dmac2, Dmac2l, Dmap1, Dmd, Dmkn, Dmpk, Dmtf1,
Dmwd, Dmxl1, Dmxl2, Dna2, Dnaaf1, Dnaaf10, Dnaaf19, Dnaaf3, Dnaaf4, Dnaaf5, Dnah1, Dnah10, Dnah17, Dnah2, Dnah9, Dnai1, Dnai2, Dnai3, Dnai4, Dnai7, Dnaja1, Dnaja2, Dnaja3, Dnajb1, Dnajb11,
Dnajb12, Dnajb14, Dnajb2, Dnajb3, Dnajb4, Dnajb5, Dnajb6, Dnajb9, Dnajc1, Dnajc10, Dnajc11, Dnajc12, Dnajc13, Dnajc14, Dnajc15, Dnajc16, Dnajc17, Dnajc19, Dnajc2, Dnajc21, Dnajc22, Dnajc24, Dnajc25, Dnajc27, Dnajc28,
Dnajc3, Dnajc30, Dnajc4, Dnajc5, Dnajc6, Dnajc7, Dnajc8, Dnajc9, Dnal1, Dnal4, Dnali1, Dnase1l1, Dnase1l2, Dnase1l3, Dnase2a, Dnhd1, Dnlz, Dnm1, Dnm1l, Dnm2, Dnmbp, Dnmt1, Dnmt3a, Dnmt3b, Dnmt3l,
Dnpep, Dnph1, Dnttip1, Dnttip2, Dock1, Dock10, Dock11, Dock2, Dock3, Dock4, Dock5, Dock6, Dock7, Dock8, Dock9, Dohh, Dok1, Dok2, Dok3, Dok4, Dolk, Dolpp1, Donson, Dop1a, Dop1b,
Dot1l, Dpagt1, Dpcd, Dpep2, Dpf1, Dpf2, Dpf3, Dph1, Dph2, Dph3, Dph5, Dph6, Dpm1, Dpm2, Dpm3, Dpp3, Dpp4, Dpp7, Dpp8, Dpp9, Dpy19l1, Dpy19l4, Dpy30, Dpysl2, Dpysl3,
Dr1, Dram1, Dram2, Drap1, Draxin, Drc1, Drc10, Drc12, Drc2, Drc3, Drc4, Drc8, Drd4, Drg1, Drg2, Drosha, Dse, Dsel, Dsg2, Dsg4, Dsn1, Dst, Dstn, Dstyk, Dtd2,
Dthd1, Dtl, Dtnb, Dtnbp1, Dtwd1, Dtwd2, Dtx3, Dtx3l, Dtx4, Dtymk, Duoxa1, Dus1l, Dus2, Dus3l, Dus4l, Dusp1, Dusp10, Dusp11, Dusp12, Dusp13, Dusp14, Dusp16, Dusp18, Dusp19, Dusp2,
Dusp22, Dusp23, Dusp28, Dusp3, Dusp4, Dusp5, Dusp6, Dusp7, Dusp8, Dut, Dux, Dvl1, Dvl2, Dvl3, Dxo, Dym, Dync1h1, Dync1i2, Dync1li1, Dync1li2, Dync2h1, Dync2i1, Dync2li1, Dynll1, Dynll2,
Dynlrb1, Dynlrb2, Dynlt1, Dynlt2b, Dynlt3, Dynlt4, Dynlt5, Dyrk1a, Dyrk1b, Dyrk2, Dyrk3, Dysf, Dzank1, Dzip1, Dzip3, E030018B13Rik, E030030I06Rik, E130116L18Rik, E2f1, E2f2, E2f3, E2f4, E2f5, E2f6, E2f7
